Organism: Canis lupus familiaris
Source: Gene Ontology annotations
Aspect: biological process
Evidence codes: IBA biological aspect of ancestor; IEA electronic annotation

Genes annotated directly (2):
- DCTN3 (dynactin subunit 3): involved in, IEA
- IST1 (IST1 factor associated with ESCRT-III): involved in, IEA

Genes annotated directly: involved in, IBA (6):
LOC119868838, SEPTIN1, SEPTIN10, SEPTIN12, SEPTIN14, SEPTIN7

Further genes annotated to more specific terms (68):
LOC119864915, MTMR4, MYH10, CHMP1A, BIRC5, RTKN, SPIRE2, JTB, VPS4A, CEP55, CHMP4A, KIF20A, CENPA, ZFYVE26, PLEC, PDCD6IP, CNTROB, CHMP2A, IQGAP2, CHMP2B, KLHDC8B, LOC102153978, LZTS2, LUZP1, ROCK1,
LOC102154266, MTMR3, A0A8I3RZD0, RHOB, INCENP, SPAST, RHOC, A0A8I3S0P2, ROCK2, SNX9, CHMP4C, KIF4A, UNC119, CHMP7, WASHC5, A0A8I3PC87, MAP9, EFHC1, AFMID, SNX33, SNX18, CUL7, ANLN, CHMP3, RACGAP1,
SPIRE1, PLK1, MITD1, LOC119868166, RAB35, IQGAP1, A0A8I3PSU8, IQGAP3, ECT2, ALKBH4, ARL3, CIT, A0A8I3NVG1, MYH14, RHOA, LOC100683373, SHCBP1L, ANK3

GO term: cytoskeleton-dependent cytokinesis
A cytokinesis that involves the function of a set of proteins that are part of the microfilament or microtubule cytoskeleton.
Identifier: GO:0061640
Parent terms: is a cytokinesis
Child terms with annotated genes: mitotic cytokinesis (62); assembly of actomyosin apparatus involved in cytokinesis (7); meiotic cytokinesis (4); cleavage furrow formation (7); cleavage furrow ingression (1); contractile ring contraction (1); actomyosin contractile ring organization (7)
